# allyl isothiocyanate

Organism: Homo sapiens
Source: Harmonizome dataset CTD Gene-Chemical Interactions
Set type: chemical
Association: gene-chemical associations by manual literature curation
Measurement: association by literature curation

An isothiocyanate with the formula CH2=CHCH2N=C=S. A colorless oil with boiling point 152degreeC, it is responsible for the pungent taste of mustard, horseradish, and wasabi. (Chemical Entities of Biological Interest Ontology, CHEBI_73224)

Genes (23):
- BDKRB2 (bradykinin receptor B2)
- CASP3 (caspase 3)
- CYP2B6 (cytochrome P450 family 2 subfamily B member 6)
- CYP3A4 (cytochrome P450 family 3 subfamily A member 4)
- F2RL1 (F2R like trypsin receptor 1)
- GCLC (glutamate-cysteine ligase catalytic subunit)
- GSR (glutathione-disulfide reductase)
- GSTM1 (glutathione S-transferase mu 1)
- GSTP1 (glutathione S-transferase pi 1)
- HMOX1 (heme oxygenase 1)
- HNF4A (hepatocyte nuclear factor 4 alpha)
- MAPK1 (mitogen-activated protein kinase 1)
- MAPK3 (mitogen-activated protein kinase 3)
- NFE2L2 (NFE2 like bZIP transcription factor 2)
- NQO1 (NAD(P)H quinone dehydrogenase 1)
- NR1I2 (nuclear receptor subfamily 1 group I member 2)
- NR1I3 (nuclear receptor subfamily 1 group I member 3)
- PPARGC1A (PPARG coactivator 1 alpha)
- RXRA (retinoid X receptor alpha)
- SRC (SRC proto-oncogene, non-receptor tyrosine kinase)
- TAC1 (tachykinin precursor 1)
- TRPA1 (transient receptor potential cation channel subfamily A member 1)
- TXNRD1 (thioredoxin reductase 1)

Link: http://ctdbase.org/detail.go?type=chem&acc=C004471
